hyp7
Caenorhabditis elegans, WormBase anatomy annotations

Postembryonic large hypodermal syncytium

Identifier: WBbt:0004655
Parent terms: is a hyp7 precursor cell

Genes expressed here (1):
- lon-3 (Cuticle collagen lon-3): WBPaper00005272
